Sneddon syndrome
Drosophila melanogaster, Alliance of Genome Resources disease annotations

An artery disease that is characterized by onset of livedo reticularis in the second decade and onset of cerebrovascular disease in early adulthood and that has material basis in compound heterozygous mutation in the CECR1 gene (ADA2) on chromosome 22q11.

Identifier: DOID:13096
Synonyms: Ehrmann-Sneddon syndrome; idiopathic livedo reticularis with systemic involvement; livedo racemosa-cerebrovascular accident syndrome; livedo reticularis and cerebrovascular accidents; livedo reticularis, systemic involvement; SNDNS
Parent terms: is a artery disease; is a syndrome; is a cerebrovascular disease; is a vascular skin disease
Evidence codes: IEA electronic annotation

Associated genes (6):
- Adgf-A (Adenosine deaminase-related growth factor A): implicated via orthology, IEA based on ADA2 (Hsa)
- Adgf-A2 (Adenosine deaminase-related growth factor A2): implicated via orthology, IEA based on ADA2 (Hsa)
- Adgf-B (Adenosine deaminase-related growth factor B): implicated via orthology, IEA based on ADA2 (Hsa)
- Adgf-C (Adenosine deaminase-related growth factor C): implicated via orthology, IEA based on ADA2 (Hsa)
- Adgf-D (Adenosine deaminase-related growth factor D): implicated via orthology, IEA based on ADA2 (Hsa)
- Adgf-E (Adenosine deaminase-related growth factor E): implicated via orthology, IEA based on ADA2 (Hsa)
